microRNA set: actin binding (GO:0003779)
Species: Homo sapiens
Database: miEAA, GO Annotations indirect mature

microRNAs (1675):
hsa-let-7a-3p, hsa-let-7a-5p, hsa-let-7b-3p, hsa-let-7b-5p, hsa-let-7c-3p, hsa-let-7c-5p, hsa-let-7d-5p, hsa-let-7e-5p, hsa-let-7f-1-3p, hsa-let-7f-2-3p, hsa-let-7f-5p, hsa-let-7g-5p, hsa-let-7i-5p, hsa-miR-1-3p, hsa-miR-100-5p, hsa-miR-101-3p, hsa-miR-101-5p, hsa-miR-103a-2-5p, hsa-miR-103a-3p, hsa-miR-103b, hsa-miR-105-5p, hsa-miR-106a-3p, hsa-miR-106a-5p, hsa-miR-106b-3p, hsa-miR-106b-5p,
hsa-miR-107, hsa-miR-10a-3p, hsa-miR-10a-5p, hsa-miR-10b-5p, hsa-miR-1178-3p, hsa-miR-1179, hsa-miR-1180-3p, hsa-miR-1180-5p, hsa-miR-1185-1-3p, hsa-miR-1185-2-3p, hsa-miR-1185-5p, hsa-miR-1193, hsa-miR-1199-5p, hsa-miR-1205, hsa-miR-1206, hsa-miR-1207-5p, hsa-miR-122-3p, hsa-miR-122-5p, hsa-miR-1224-3p, hsa-miR-1225-3p, hsa-miR-1226-3p, hsa-miR-1226-5p, hsa-miR-1227-3p, hsa-miR-1228-5p, hsa-miR-1229-3p,
hsa-miR-1233-3p, hsa-miR-1233-5p, hsa-miR-1234-3p, hsa-miR-1236-3p, hsa-miR-1237-3p, hsa-miR-1237-5p, hsa-miR-1238-3p, hsa-miR-1238-5p, hsa-miR-124-3p, hsa-miR-124-5p, hsa-miR-1244, hsa-miR-1245b-3p, hsa-miR-1245b-5p, hsa-miR-1247-3p, hsa-miR-1248, hsa-miR-1249-5p, hsa-miR-1250-3p, hsa-miR-1251-3p, hsa-miR-1251-5p, hsa-miR-1252-3p, hsa-miR-1252-5p, hsa-miR-1253, hsa-miR-1255b-2-3p, hsa-miR-1257, hsa-miR-125a-3p,
hsa-miR-125a-5p, hsa-miR-125b-5p, hsa-miR-126-3p, hsa-miR-1260a, hsa-miR-1260b, hsa-miR-1262, hsa-miR-1263, hsa-miR-1264, hsa-miR-1265, hsa-miR-1266-3p, hsa-miR-1266-5p, hsa-miR-1267, hsa-miR-127-3p, hsa-miR-127-5p, hsa-miR-1270, hsa-miR-1271-5p, hsa-miR-1272, hsa-miR-1273h-3p, hsa-miR-1273h-5p, hsa-miR-1277-3p, hsa-miR-1277-5p, hsa-miR-128-1-5p, hsa-miR-128-2-5p, hsa-miR-128-3p, hsa-miR-1281,
hsa-miR-1285-3p, hsa-miR-1286, hsa-miR-1287-5p, hsa-miR-1289, hsa-miR-129-1-3p, hsa-miR-129-2-3p, hsa-miR-129-5p, hsa-miR-1290, hsa-miR-1292-5p, hsa-miR-1293, hsa-miR-1294, hsa-miR-1295b-5p, hsa-miR-1296-3p, hsa-miR-1296-5p, hsa-miR-1297, hsa-miR-1298-5p, hsa-miR-1301-3p, hsa-miR-1303, hsa-miR-1304-3p, hsa-miR-1304-5p, hsa-miR-1305, hsa-miR-1306-5p, hsa-miR-1307-3p, hsa-miR-130a-3p, hsa-miR-130a-5p,
hsa-miR-130b-3p, hsa-miR-130b-5p, hsa-miR-132-3p, hsa-miR-1321, hsa-miR-1322, hsa-miR-1323, hsa-miR-1324, hsa-miR-133a-3p, hsa-miR-133a-5p, hsa-miR-133b, hsa-miR-134-3p, hsa-miR-134-5p, hsa-miR-1343-3p, hsa-miR-1343-5p, hsa-miR-135a-5p, hsa-miR-135b-3p, hsa-miR-136-5p, hsa-miR-137-3p, hsa-miR-138-5p, hsa-miR-139-5p, hsa-miR-140-3p, hsa-miR-140-5p, hsa-miR-142-3p, hsa-miR-142-5p, hsa-miR-143-3p,
hsa-miR-143-5p, hsa-miR-144-3p, hsa-miR-144-5p, hsa-miR-145-3p, hsa-miR-145-5p, hsa-miR-1468-3p, hsa-miR-146a-3p, hsa-miR-146a-5p, hsa-miR-146b-5p, hsa-miR-1470, hsa-miR-1471, hsa-miR-147a, hsa-miR-147b-3p, hsa-miR-148a-3p, hsa-miR-148b-3p, hsa-miR-149-3p, hsa-miR-149-5p, hsa-miR-150-5p, hsa-miR-151a-3p, hsa-miR-151a-5p, hsa-miR-151b, hsa-miR-152-3p, hsa-miR-152-5p, hsa-miR-153-3p, hsa-miR-153-5p,
hsa-miR-1538, hsa-miR-154-3p, hsa-miR-154-5p, hsa-miR-155-3p, hsa-miR-155-5p, hsa-miR-1587, hsa-miR-15a-5p, hsa-miR-15b-3p, hsa-miR-15b-5p, hsa-miR-16-1-3p, hsa-miR-16-5p, hsa-miR-17-3p, hsa-miR-17-5p, hsa-miR-181a-5p, hsa-miR-181b-5p, hsa-miR-181c-5p, hsa-miR-181d-5p, hsa-miR-182-3p, hsa-miR-182-5p, hsa-miR-1827, hsa-miR-183-3p, hsa-miR-183-5p, hsa-miR-184, hsa-miR-185-3p, hsa-miR-185-5p,
hsa-miR-186-3p, hsa-miR-186-5p, hsa-miR-187-3p, hsa-miR-188-5p, hsa-miR-18a-3p, hsa-miR-18a-5p, hsa-miR-18b-3p, hsa-miR-18b-5p, hsa-miR-1908-5p, hsa-miR-1909-3p, hsa-miR-1909-5p, hsa-miR-190a-3p, hsa-miR-191-5p, hsa-miR-1910-3p, hsa-miR-1910-5p, hsa-miR-1911-3p, hsa-miR-1912-3p, hsa-miR-1913, hsa-miR-1914-3p, hsa-miR-1914-5p, hsa-miR-1915-3p, hsa-miR-1915-5p, hsa-miR-192-5p, hsa-miR-193a-3p, hsa-miR-193a-5p,
hsa-miR-193b-3p, hsa-miR-193b-5p, hsa-miR-194-5p, hsa-miR-195-5p, hsa-miR-196a-3p, hsa-miR-196a-5p, hsa-miR-196b-5p, hsa-miR-197-3p, hsa-miR-197-5p, hsa-miR-1972, hsa-miR-1973, hsa-miR-1976, hsa-miR-198, hsa-miR-19a-3p, hsa-miR-19a-5p, hsa-miR-19b-1-5p, hsa-miR-19b-2-5p, hsa-miR-19b-3p, hsa-miR-200a-3p, hsa-miR-200a-5p, hsa-miR-200b-3p, hsa-miR-200b-5p, hsa-miR-200c-3p, hsa-miR-202-3p, hsa-miR-202-5p,
hsa-miR-203a-3p, hsa-miR-203a-5p, hsa-miR-203b-3p, hsa-miR-203b-5p, hsa-miR-204-3p, hsa-miR-204-5p, hsa-miR-205-3p, hsa-miR-205-5p, hsa-miR-2052, hsa-miR-2053, hsa-miR-206, hsa-miR-208a-3p, hsa-miR-208b-3p, hsa-miR-20a-5p, hsa-miR-20b-5p, hsa-miR-21-5p, hsa-miR-210-3p, hsa-miR-211-3p, hsa-miR-211-5p, hsa-miR-2110, hsa-miR-2113, hsa-miR-2114-3p, hsa-miR-2114-5p, hsa-miR-2115-5p, hsa-miR-2116-3p,
hsa-miR-2117, hsa-miR-212-3p, hsa-miR-212-5p, hsa-miR-214-3p, hsa-miR-214-5p, hsa-miR-215-5p, hsa-miR-216a-3p, hsa-miR-216a-5p, hsa-miR-216b-3p, hsa-miR-216b-5p, hsa-miR-217-5p, hsa-miR-218-5p, hsa-miR-219a-5p, hsa-miR-219b-3p, hsa-miR-22-3p, hsa-miR-221-3p, hsa-miR-221-5p, hsa-miR-222-3p, hsa-miR-222-5p, hsa-miR-223-3p, hsa-miR-223-5p, hsa-miR-224-3p, hsa-miR-224-5p, hsa-miR-2276-3p, hsa-miR-2278,
hsa-miR-2355-5p, hsa-miR-2392, hsa-miR-23a-3p, hsa-miR-23b-3p, hsa-miR-23c, hsa-miR-24-1-5p, hsa-miR-24-2-5p, hsa-miR-24-3p, hsa-miR-2467-3p, hsa-miR-2467-5p, hsa-miR-25-3p, hsa-miR-25-5p, hsa-miR-2681-5p, hsa-miR-2682-3p, hsa-miR-2682-5p, hsa-miR-26a-1-3p, hsa-miR-26a-2-3p, hsa-miR-26a-5p, hsa-miR-26b-5p, hsa-miR-27a-3p, hsa-miR-27a-5p, hsa-miR-27b-3p, hsa-miR-2861, hsa-miR-296-3p, hsa-miR-296-5p,
hsa-miR-297, hsa-miR-298, hsa-miR-299-3p, hsa-miR-29a-3p, hsa-miR-29b-3p, hsa-miR-29c-3p, hsa-miR-301a-3p, hsa-miR-301a-5p, hsa-miR-301b-3p, hsa-miR-301b-5p, hsa-miR-302a-3p, hsa-miR-302b-3p, hsa-miR-302c-3p, hsa-miR-302d-3p, hsa-miR-302e, hsa-miR-302f, hsa-miR-3065-3p, hsa-miR-3074-3p, hsa-miR-3074-5p, hsa-miR-30a-3p, hsa-miR-30a-5p, hsa-miR-30b-3p, hsa-miR-30b-5p, hsa-miR-30c-1-3p, hsa-miR-30c-2-3p,
hsa-miR-30c-5p, hsa-miR-30d-3p, hsa-miR-30d-5p, hsa-miR-30e-3p, hsa-miR-30e-5p, hsa-miR-31-5p, hsa-miR-3116, hsa-miR-3117-5p, hsa-miR-3121-3p, hsa-miR-3121-5p, hsa-miR-3122, hsa-miR-3123, hsa-miR-3125, hsa-miR-3126-5p, hsa-miR-3127-5p, hsa-miR-3132, hsa-miR-3133, hsa-miR-3134, hsa-miR-3135a, hsa-miR-3135b, hsa-miR-3136-3p, hsa-miR-3136-5p, hsa-miR-3141, hsa-miR-3142, hsa-miR-3143,
hsa-miR-3144-5p, hsa-miR-3145-3p, hsa-miR-3145-5p, hsa-miR-3148, hsa-miR-3149, hsa-miR-3150a-3p, hsa-miR-3150b-3p, hsa-miR-3151-3p, hsa-miR-3151-5p, hsa-miR-3152-3p, hsa-miR-3152-5p, hsa-miR-3153, hsa-miR-3154, hsa-miR-3155a, hsa-miR-3155b, hsa-miR-3157-3p, hsa-miR-3157-5p, hsa-miR-3158-5p, hsa-miR-3159, hsa-miR-3160-5p, hsa-miR-3162-3p, hsa-miR-3163, hsa-miR-3165, hsa-miR-3166, hsa-miR-3167,
hsa-miR-3169, hsa-miR-3170, hsa-miR-3174, hsa-miR-3175, hsa-miR-3179, hsa-miR-3180, hsa-miR-3180-3p, hsa-miR-3180-5p, hsa-miR-3181, hsa-miR-3182, hsa-miR-3183, hsa-miR-3184-3p, hsa-miR-3184-5p, hsa-miR-3185, hsa-miR-3187-3p, hsa-miR-3187-5p, hsa-miR-3188, hsa-miR-3189-3p, hsa-miR-3190-3p, hsa-miR-3191-3p, hsa-miR-3191-5p, hsa-miR-3192-3p, hsa-miR-3192-5p, hsa-miR-3194-3p, hsa-miR-3196,
hsa-miR-3198, hsa-miR-32-3p, hsa-miR-32-5p, hsa-miR-3200-5p, hsa-miR-3202, hsa-miR-320a-3p, hsa-miR-320b, hsa-miR-320c, hsa-miR-320d, hsa-miR-320e, hsa-miR-323a-5p, hsa-miR-324-3p, hsa-miR-324-5p, hsa-miR-326, hsa-miR-328-3p, hsa-miR-328-5p, hsa-miR-329-3p, hsa-miR-329-5p, hsa-miR-330-3p, hsa-miR-330-5p, hsa-miR-331-3p, hsa-miR-331-5p, hsa-miR-335-3p, hsa-miR-335-5p, hsa-miR-337-3p,
hsa-miR-338-3p, hsa-miR-339-5p, hsa-miR-33a-3p, hsa-miR-33b-3p, hsa-miR-340-3p, hsa-miR-340-5p, hsa-miR-342-3p, hsa-miR-342-5p, hsa-miR-345-3p, hsa-miR-346, hsa-miR-34a-3p, hsa-miR-34a-5p, hsa-miR-34b-3p, hsa-miR-34b-5p, hsa-miR-34c-3p, hsa-miR-34c-5p, hsa-miR-3529-3p, hsa-miR-3529-5p, hsa-miR-3605-5p, hsa-miR-3606-3p, hsa-miR-3609, hsa-miR-361-3p, hsa-miR-361-5p, hsa-miR-3611, hsa-miR-3612,
hsa-miR-3613-3p, hsa-miR-3614-3p, hsa-miR-3614-5p, hsa-miR-3615, hsa-miR-3616-3p, hsa-miR-3616-5p, hsa-miR-3617-3p, hsa-miR-3617-5p, hsa-miR-3619-3p, hsa-miR-3619-5p, hsa-miR-362-3p, hsa-miR-362-5p, hsa-miR-3620-3p, hsa-miR-3620-5p, hsa-miR-3622a-3p, hsa-miR-3622b-3p, hsa-miR-3622b-5p, hsa-miR-363-3p, hsa-miR-363-5p, hsa-miR-3646, hsa-miR-3650, hsa-miR-3652, hsa-miR-365a-3p, hsa-miR-365b-3p, hsa-miR-3660,
hsa-miR-3661, hsa-miR-3662, hsa-miR-3663-3p, hsa-miR-3663-5p, hsa-miR-3664-5p, hsa-miR-3665, hsa-miR-3666, hsa-miR-3667-3p, hsa-miR-3668, hsa-miR-367-3p, hsa-miR-367-5p, hsa-miR-3671, hsa-miR-3672, hsa-miR-3675-5p, hsa-miR-3677-5p, hsa-miR-3678-3p, hsa-miR-3679-3p, hsa-miR-3679-5p, hsa-miR-3681-3p, hsa-miR-3681-5p, hsa-miR-3682-3p, hsa-miR-3685, hsa-miR-3688-3p, hsa-miR-3688-5p, hsa-miR-3689a-3p,
hsa-miR-3689b-3p, hsa-miR-3689c, hsa-miR-3689d, hsa-miR-369-3p, hsa-miR-3691-3p, hsa-miR-3691-5p, hsa-miR-3692-3p, hsa-miR-3692-5p, hsa-miR-370-3p, hsa-miR-370-5p, hsa-miR-3714, hsa-miR-371a-3p, hsa-miR-371a-5p, hsa-miR-371b-3p, hsa-miR-371b-5p, hsa-miR-372-3p, hsa-miR-372-5p, hsa-miR-373-3p, hsa-miR-373-5p, hsa-miR-374a-3p, hsa-miR-374a-5p, hsa-miR-374b-3p, hsa-miR-374b-5p, hsa-miR-374c-3p, hsa-miR-374c-5p,
hsa-miR-375-3p, hsa-miR-376a-5p, hsa-miR-377-3p, hsa-miR-377-5p, hsa-miR-378a-3p, hsa-miR-378a-5p, hsa-miR-378b, hsa-miR-378c, hsa-miR-378d, hsa-miR-378e, hsa-miR-378f, hsa-miR-378g, hsa-miR-378h, hsa-miR-378i, hsa-miR-378j, hsa-miR-379-5p, hsa-miR-380-3p, hsa-miR-382-3p, hsa-miR-383-3p, hsa-miR-383-5p, hsa-miR-384, hsa-miR-3908, hsa-miR-3910, hsa-miR-3911, hsa-miR-3913-5p,
hsa-miR-3914, hsa-miR-3916, hsa-miR-3917, hsa-miR-3918, hsa-miR-3919, hsa-miR-3921, hsa-miR-3922-5p, hsa-miR-3924, hsa-miR-3925-3p, hsa-miR-3926, hsa-miR-3927-3p, hsa-miR-3927-5p, hsa-miR-3928-5p, hsa-miR-3929, hsa-miR-3934-3p, hsa-miR-3934-5p, hsa-miR-3935, hsa-miR-3936, hsa-miR-3937, hsa-miR-3941, hsa-miR-3942-3p, hsa-miR-3942-5p, hsa-miR-3944-5p, hsa-miR-3945, hsa-miR-3960,
hsa-miR-3973, hsa-miR-3975, hsa-miR-3976, hsa-miR-3977, hsa-miR-409-3p, hsa-miR-410-3p, hsa-miR-411-5p, hsa-miR-412-3p, hsa-miR-421, hsa-miR-422a, hsa-miR-423-3p, hsa-miR-423-5p, hsa-miR-424-5p, hsa-miR-425-5p, hsa-miR-4251, hsa-miR-4252, hsa-miR-4253, hsa-miR-4257, hsa-miR-4260, hsa-miR-4262, hsa-miR-4265, hsa-miR-4267, hsa-miR-4268, hsa-miR-4270, hsa-miR-4271,
hsa-miR-4273, hsa-miR-4274, hsa-miR-4276, hsa-miR-4277, hsa-miR-4279, hsa-miR-4280, hsa-miR-4281, hsa-miR-4282, hsa-miR-4283, hsa-miR-4284, hsa-miR-4287, hsa-miR-429, hsa-miR-4290, hsa-miR-4292, hsa-miR-4293, hsa-miR-4294, hsa-miR-4295, hsa-miR-4296, hsa-miR-4297, hsa-miR-4299, hsa-miR-4300, hsa-miR-4303, hsa-miR-4306, hsa-miR-4307, hsa-miR-4308,
hsa-miR-4309, hsa-miR-4310, hsa-miR-4311, hsa-miR-4312, hsa-miR-4313, hsa-miR-4314, hsa-miR-4316, hsa-miR-4318, hsa-miR-4319, hsa-miR-432-3p, hsa-miR-4322, hsa-miR-4324, hsa-miR-4325, hsa-miR-4328, hsa-miR-4329, hsa-miR-433-3p, hsa-miR-4418, hsa-miR-4422, hsa-miR-4423-3p, hsa-miR-4423-5p, hsa-miR-4424, hsa-miR-4427, hsa-miR-4428, hsa-miR-4429, hsa-miR-4430,
hsa-miR-4433a-3p, hsa-miR-4433a-5p, hsa-miR-4433b-3p, hsa-miR-4433b-5p, hsa-miR-4434, hsa-miR-4435, hsa-miR-4436a, hsa-miR-4436b-3p, hsa-miR-4438, hsa-miR-4439, hsa-miR-4441, hsa-miR-4443, hsa-miR-4445-5p, hsa-miR-4446-3p, hsa-miR-4446-5p, hsa-miR-4447, hsa-miR-4448, hsa-miR-4449, hsa-miR-4451, hsa-miR-4452, hsa-miR-4453, hsa-miR-4455, hsa-miR-4458, hsa-miR-4460, hsa-miR-4463,
hsa-miR-4464, hsa-miR-4465, hsa-miR-4466, hsa-miR-4467, hsa-miR-4468, hsa-miR-4469, hsa-miR-4471, hsa-miR-4472, hsa-miR-4473, hsa-miR-4476, hsa-miR-4478, hsa-miR-448, hsa-miR-4480, hsa-miR-4481, hsa-miR-4483, hsa-miR-4485-5p, hsa-miR-4486, hsa-miR-4487, hsa-miR-4488, hsa-miR-4489, hsa-miR-4491, hsa-miR-4492, hsa-miR-4493, hsa-miR-4494, hsa-miR-4497,
hsa-miR-4498, hsa-miR-4499, hsa-miR-449b-3p, hsa-miR-449c-5p, hsa-miR-4500, hsa-miR-4505, hsa-miR-450a-1-3p, hsa-miR-450a-2-3p, hsa-miR-450b-5p, hsa-miR-4510, hsa-miR-4513, hsa-miR-4516, hsa-miR-4517, hsa-miR-4518, hsa-miR-4519, hsa-miR-451b, hsa-miR-4520-3p, hsa-miR-4520-5p, hsa-miR-4521, hsa-miR-4524a-3p, hsa-miR-4524a-5p, hsa-miR-4524b-3p, hsa-miR-4524b-5p, hsa-miR-4526, hsa-miR-4527,
hsa-miR-4528, hsa-miR-4530, hsa-miR-4531, hsa-miR-4533, hsa-miR-4534, hsa-miR-4536-3p, hsa-miR-4536-5p, hsa-miR-4538, hsa-miR-454-3p, hsa-miR-454-5p, hsa-miR-4540, hsa-miR-455-3p, hsa-miR-4632-5p, hsa-miR-4633-3p, hsa-miR-4635, hsa-miR-4636, hsa-miR-4638-3p, hsa-miR-4638-5p, hsa-miR-4639-3p, hsa-miR-4640-5p, hsa-miR-4641, hsa-miR-4644, hsa-miR-4645-3p, hsa-miR-4646-3p, hsa-miR-4646-5p,
hsa-miR-4648, hsa-miR-4649-3p, hsa-miR-4649-5p, hsa-miR-4650-3p, hsa-miR-4650-5p, hsa-miR-4651, hsa-miR-4652-5p, hsa-miR-4653-5p, hsa-miR-4654, hsa-miR-4656, hsa-miR-4657, hsa-miR-4658, hsa-miR-4659a-5p, hsa-miR-4659b-5p, hsa-miR-4662a-5p, hsa-miR-4663, hsa-miR-4664-5p, hsa-miR-4667-3p, hsa-miR-4668-3p, hsa-miR-4668-5p, hsa-miR-4671-3p, hsa-miR-4671-5p, hsa-miR-4673, hsa-miR-4675, hsa-miR-4676-5p,
hsa-miR-4677-5p, hsa-miR-4678, hsa-miR-4679, hsa-miR-4680-3p, hsa-miR-4680-5p, hsa-miR-4681, hsa-miR-4684-3p, hsa-miR-4684-5p, hsa-miR-4685-3p, hsa-miR-4685-5p, hsa-miR-4687-3p, hsa-miR-4687-5p, hsa-miR-4688, hsa-miR-4689, hsa-miR-4690-3p, hsa-miR-4690-5p, hsa-miR-4691-3p, hsa-miR-4691-5p, hsa-miR-4693-3p, hsa-miR-4693-5p, hsa-miR-4695-3p, hsa-miR-4695-5p, hsa-miR-4696, hsa-miR-4697-3p, hsa-miR-4697-5p,
hsa-miR-4699-3p, hsa-miR-4700-3p, hsa-miR-4701-3p, hsa-miR-4701-5p, hsa-miR-4703-3p, hsa-miR-4703-5p, hsa-miR-4705, hsa-miR-4706, hsa-miR-4707-3p, hsa-miR-4707-5p, hsa-miR-4709-5p, hsa-miR-4710, hsa-miR-4711-5p, hsa-miR-4713-5p, hsa-miR-4714-3p, hsa-miR-4714-5p, hsa-miR-4716-3p, hsa-miR-4716-5p, hsa-miR-4717-5p, hsa-miR-4719, hsa-miR-4720-5p, hsa-miR-4721, hsa-miR-4722-3p, hsa-miR-4722-5p, hsa-miR-4723-3p,
hsa-miR-4723-5p, hsa-miR-4724-3p, hsa-miR-4725-3p, hsa-miR-4725-5p, hsa-miR-4726-3p, hsa-miR-4726-5p, hsa-miR-4727-3p, hsa-miR-4727-5p, hsa-miR-4728-3p, hsa-miR-4728-5p, hsa-miR-4729, hsa-miR-4730, hsa-miR-4731-3p, hsa-miR-4731-5p, hsa-miR-4732-3p, hsa-miR-4732-5p, hsa-miR-4733-3p, hsa-miR-4733-5p, hsa-miR-4734, hsa-miR-4735-3p, hsa-miR-4736, hsa-miR-4738-3p, hsa-miR-4739, hsa-miR-4740-5p, hsa-miR-4741,
hsa-miR-4745-3p, hsa-miR-4745-5p, hsa-miR-4746-5p, hsa-miR-4747-5p, hsa-miR-4748, hsa-miR-4749-5p, hsa-miR-4750-3p, hsa-miR-4753-3p, hsa-miR-4755-3p, hsa-miR-4755-5p, hsa-miR-4756-3p, hsa-miR-4756-5p, hsa-miR-4757-5p, hsa-miR-4758-3p, hsa-miR-4758-5p, hsa-miR-4760-3p, hsa-miR-4760-5p, hsa-miR-4761-3p, hsa-miR-4762-3p, hsa-miR-4762-5p, hsa-miR-4763-3p, hsa-miR-4766-3p, hsa-miR-4766-5p, hsa-miR-4768-3p, hsa-miR-4768-5p,
hsa-miR-4769-3p, hsa-miR-4769-5p, hsa-miR-4770, hsa-miR-4771, hsa-miR-4772-3p, hsa-miR-4773, hsa-miR-4774-3p, hsa-miR-4775, hsa-miR-4776-3p, hsa-miR-4778-3p, hsa-miR-4779, hsa-miR-4780, hsa-miR-4781-3p, hsa-miR-4782-3p, hsa-miR-4783-3p, hsa-miR-4784, hsa-miR-4786-3p, hsa-miR-4786-5p, hsa-miR-4787-5p, hsa-miR-4789-3p, hsa-miR-4789-5p, hsa-miR-4790-5p, hsa-miR-4793-3p, hsa-miR-4793-5p, hsa-miR-4795-5p,
hsa-miR-4796-3p, hsa-miR-4797-5p, hsa-miR-4799-3p, hsa-miR-4801, hsa-miR-4802-3p, hsa-miR-4802-5p, hsa-miR-4804-5p, hsa-miR-483-3p, hsa-miR-483-5p, hsa-miR-484, hsa-miR-485-3p, hsa-miR-485-5p, hsa-miR-486-3p, hsa-miR-487a-3p, hsa-miR-488-3p, hsa-miR-488-5p, hsa-miR-489-5p, hsa-miR-490-3p, hsa-miR-491-3p, hsa-miR-491-5p, hsa-miR-493-3p, hsa-miR-494-3p, hsa-miR-494-5p, hsa-miR-496, hsa-miR-497-5p,
hsa-miR-498-5p, hsa-miR-499a-3p, hsa-miR-499a-5p, hsa-miR-499b-3p, hsa-miR-5000-3p, hsa-miR-5000-5p, hsa-miR-5001-3p, hsa-miR-5001-5p, hsa-miR-5002-5p, hsa-miR-5004-3p, hsa-miR-5006-3p, hsa-miR-5006-5p, hsa-miR-5007-3p, hsa-miR-5007-5p, hsa-miR-5008-3p, hsa-miR-5008-5p, hsa-miR-5009-3p, hsa-miR-5009-5p, hsa-miR-500a-5p, hsa-miR-500b-5p, hsa-miR-501-3p, hsa-miR-501-5p, hsa-miR-5010-3p, hsa-miR-5011-5p, hsa-miR-502-3p,
hsa-miR-503-5p, hsa-miR-504-3p, hsa-miR-504-5p, hsa-miR-5047, hsa-miR-505-3p, hsa-miR-505-5p, hsa-miR-506-3p, hsa-miR-508-3p, hsa-miR-508-5p, hsa-miR-5087, hsa-miR-5088-3p, hsa-miR-5088-5p, hsa-miR-5089-5p, hsa-miR-509-3-5p, hsa-miR-509-5p, hsa-miR-5090, hsa-miR-5093, hsa-miR-5094, hsa-miR-510-3p, hsa-miR-5100, hsa-miR-511-3p, hsa-miR-511-5p, hsa-miR-512-3p, hsa-miR-513a-3p, hsa-miR-513a-5p,
hsa-miR-513c-3p, hsa-miR-514a-5p, hsa-miR-515-3p, hsa-miR-515-5p, hsa-miR-516a-3p, hsa-miR-516b-3p, hsa-miR-517-5p, hsa-miR-517a-3p, hsa-miR-517b-3p, hsa-miR-517c-3p, hsa-miR-5187-3p, hsa-miR-5188, hsa-miR-5189-3p, hsa-miR-5189-5p, hsa-miR-518a-5p, hsa-miR-518c-5p, hsa-miR-5190, hsa-miR-5192, hsa-miR-5193, hsa-miR-5194, hsa-miR-5195-5p, hsa-miR-5196-3p, hsa-miR-5196-5p, hsa-miR-5197-5p, hsa-miR-519a-3p,
hsa-miR-519b-3p, hsa-miR-519c-3p, hsa-miR-519d-3p, hsa-miR-519e-3p, hsa-miR-519e-5p, hsa-miR-520a-3p, hsa-miR-520a-5p, hsa-miR-520b-3p, hsa-miR-520c-3p, hsa-miR-520d-3p, hsa-miR-520e-3p, hsa-miR-520f-3p, hsa-miR-520f-5p, hsa-miR-520g-3p, hsa-miR-520h, hsa-miR-522-3p, hsa-miR-525-5p, hsa-miR-526b-3p, hsa-miR-526b-5p, hsa-miR-527, hsa-miR-532-3p, hsa-miR-539-5p, hsa-miR-542-3p, hsa-miR-543, hsa-miR-544a,
hsa-miR-544b, hsa-miR-548a-3p, hsa-miR-548a-5p, hsa-miR-548aa, hsa-miR-548ab, hsa-miR-548ac, hsa-miR-548ad-3p, hsa-miR-548ad-5p, hsa-miR-548ae-3p, hsa-miR-548ae-5p, hsa-miR-548ag, hsa-miR-548ah-3p, hsa-miR-548ah-5p, hsa-miR-548ai, hsa-miR-548aj-3p, hsa-miR-548aj-5p, hsa-miR-548ak, hsa-miR-548am-3p, hsa-miR-548am-5p, hsa-miR-548an, hsa-miR-548ao-5p, hsa-miR-548ap-3p, hsa-miR-548ap-5p, hsa-miR-548aq-3p, hsa-miR-548aq-5p,
hsa-miR-548ar-3p, hsa-miR-548ar-5p, hsa-miR-548as-3p, hsa-miR-548as-5p, hsa-miR-548at-3p, hsa-miR-548at-5p, hsa-miR-548au-5p, hsa-miR-548av-3p, hsa-miR-548av-5p, hsa-miR-548aw, hsa-miR-548ax, hsa-miR-548ay-3p, hsa-miR-548ay-5p, hsa-miR-548az-3p, hsa-miR-548az-5p, hsa-miR-548b-5p, hsa-miR-548ba, hsa-miR-548bb-3p, hsa-miR-548bb-5p, hsa-miR-548c-3p, hsa-miR-548c-5p, hsa-miR-548d-3p, hsa-miR-548d-5p, hsa-miR-548e-3p, hsa-miR-548e-5p,
hsa-miR-548f-3p, hsa-miR-548f-5p, hsa-miR-548g-3p, hsa-miR-548g-5p, hsa-miR-548h-3p, hsa-miR-548h-5p, hsa-miR-548i, hsa-miR-548j-3p, hsa-miR-548j-5p, hsa-miR-548k, hsa-miR-548l, hsa-miR-548n, hsa-miR-548o-3p, hsa-miR-548o-5p, hsa-miR-548q, hsa-miR-548s, hsa-miR-548t-3p, hsa-miR-548t-5p, hsa-miR-548w, hsa-miR-548x-3p, hsa-miR-548x-5p, hsa-miR-548y, hsa-miR-548z, hsa-miR-549a-3p, hsa-miR-551b-5p,
hsa-miR-552-3p, hsa-miR-552-5p, hsa-miR-554, hsa-miR-556-3p, hsa-miR-556-5p, hsa-miR-5571-5p, hsa-miR-5572, hsa-miR-5579-5p, hsa-miR-558, hsa-miR-5580-3p, hsa-miR-5580-5p, hsa-miR-5581-3p, hsa-miR-5581-5p, hsa-miR-5582-3p, hsa-miR-5583-3p, hsa-miR-5584-3p, hsa-miR-5585-5p, hsa-miR-5586-3p, hsa-miR-5586-5p, hsa-miR-5587-5p, hsa-miR-5588-5p, hsa-miR-5589-3p, hsa-miR-5589-5p, hsa-miR-559, hsa-miR-5590-3p,
hsa-miR-5590-5p, hsa-miR-5591-5p, hsa-miR-561-3p, hsa-miR-561-5p, hsa-miR-562, hsa-miR-567, hsa-miR-5680, hsa-miR-5681a, hsa-miR-5682, hsa-miR-5683, hsa-miR-5685, hsa-miR-5689, hsa-miR-569, hsa-miR-5690, hsa-miR-5691, hsa-miR-5692a, hsa-miR-5692b, hsa-miR-5692c, hsa-miR-5693, hsa-miR-5694, hsa-miR-5695, hsa-miR-5696, hsa-miR-5697, hsa-miR-5698, hsa-miR-570-3p,
hsa-miR-570-5p, hsa-miR-5703, hsa-miR-573, hsa-miR-5739, hsa-miR-574-3p, hsa-miR-574-5p, hsa-miR-575, hsa-miR-576-3p, hsa-miR-577, hsa-miR-578, hsa-miR-5787, hsa-miR-581, hsa-miR-582-3p, hsa-miR-582-5p, hsa-miR-583, hsa-miR-584-3p, hsa-miR-585-5p, hsa-miR-588, hsa-miR-589-3p, hsa-miR-589-5p, hsa-miR-590-3p, hsa-miR-591, hsa-miR-592, hsa-miR-593-3p, hsa-miR-595,
hsa-miR-597-3p, hsa-miR-597-5p, hsa-miR-603, hsa-miR-605-3p, hsa-miR-605-5p, hsa-miR-606, hsa-miR-6069, hsa-miR-607, hsa-miR-6071, hsa-miR-6072, hsa-miR-6073, hsa-miR-6077, hsa-miR-6079, hsa-miR-608, hsa-miR-6081, hsa-miR-6085, hsa-miR-6086, hsa-miR-6088, hsa-miR-609, hsa-miR-6090, hsa-miR-610, hsa-miR-612, hsa-miR-6124, hsa-miR-6126, hsa-miR-6127,
hsa-miR-6128, hsa-miR-6129, hsa-miR-613, hsa-miR-6130, hsa-miR-6131, hsa-miR-6132, hsa-miR-6133, hsa-miR-6134, hsa-miR-615-3p, hsa-miR-615-5p, hsa-miR-616-5p, hsa-miR-6165, hsa-miR-619-5p, hsa-miR-620, hsa-miR-621, hsa-miR-622, hsa-miR-623, hsa-miR-624-3p, hsa-miR-625-5p, hsa-miR-626, hsa-miR-627-3p, hsa-miR-627-5p, hsa-miR-628-5p, hsa-miR-629-3p, hsa-miR-631,
hsa-miR-633, hsa-miR-640, hsa-miR-641, hsa-miR-642a-3p, hsa-miR-642b-3p, hsa-miR-642b-5p, hsa-miR-644a, hsa-miR-645, hsa-miR-6499-3p, hsa-miR-650, hsa-miR-6500-5p, hsa-miR-6501-3p, hsa-miR-6501-5p, hsa-miR-6502-3p, hsa-miR-6503-5p, hsa-miR-6504-3p, hsa-miR-6505-3p, hsa-miR-6506-5p, hsa-miR-6507-5p, hsa-miR-6508-3p, hsa-miR-651-3p, hsa-miR-6510-5p, hsa-miR-6511a-3p, hsa-miR-6511a-5p, hsa-miR-6511b-3p,
hsa-miR-6511b-5p, hsa-miR-6512-3p, hsa-miR-6512-5p, hsa-miR-6513-3p, hsa-miR-6513-5p, hsa-miR-6514-3p, hsa-miR-6514-5p, hsa-miR-6515-3p, hsa-miR-6515-5p, hsa-miR-6516-3p, hsa-miR-6516-5p, hsa-miR-652-3p, hsa-miR-653-3p, hsa-miR-653-5p, hsa-miR-654-3p, hsa-miR-655-3p, hsa-miR-655-5p, hsa-miR-656-5p, hsa-miR-657, hsa-miR-658, hsa-miR-660-3p, hsa-miR-661, hsa-miR-663a, hsa-miR-664b-3p, hsa-miR-664b-5p,
hsa-miR-665, hsa-miR-668-3p, hsa-miR-668-5p, hsa-miR-670-3p, hsa-miR-670-5p, hsa-miR-671-5p, hsa-miR-6716-5p, hsa-miR-6718-5p, hsa-miR-6719-3p, hsa-miR-6720-3p, hsa-miR-6720-5p, hsa-miR-6721-5p, hsa-miR-6722-3p, hsa-miR-6722-5p, hsa-miR-6726-5p, hsa-miR-6727-3p, hsa-miR-6728-3p, hsa-miR-6729-3p, hsa-miR-6729-5p, hsa-miR-6730-3p, hsa-miR-6730-5p, hsa-miR-6731-5p, hsa-miR-6732-3p, hsa-miR-6733-5p, hsa-miR-6734-3p,
hsa-miR-6734-5p, hsa-miR-6735-5p, hsa-miR-6736-3p, hsa-miR-6736-5p, hsa-miR-6737-3p, hsa-miR-6737-5p, hsa-miR-6738-3p, hsa-miR-6738-5p, hsa-miR-6739-3p, hsa-miR-6739-5p, hsa-miR-6740-3p, hsa-miR-6741-3p, hsa-miR-6741-5p, hsa-miR-6742-5p, hsa-miR-6743-3p, hsa-miR-6743-5p, hsa-miR-6744-3p, hsa-miR-6745, hsa-miR-6746-3p, hsa-miR-6746-5p, hsa-miR-6747-3p, hsa-miR-6748-3p, hsa-miR-6748-5p, hsa-miR-6749-3p, hsa-miR-675-5p,
hsa-miR-6751-3p, hsa-miR-6752-5p, hsa-miR-6753-5p, hsa-miR-6754-3p, hsa-miR-6754-5p, hsa-miR-6755-3p, hsa-miR-6756-5p, hsa-miR-6758-3p, hsa-miR-6758-5p, hsa-miR-6759-5p, hsa-miR-676-5p, hsa-miR-6760-5p, hsa-miR-6761-3p, hsa-miR-6763-5p, hsa-miR-6764-5p, hsa-miR-6765-3p, hsa-miR-6765-5p, hsa-miR-6766-3p, hsa-miR-6766-5p, hsa-miR-6768-5p, hsa-miR-6769a-5p, hsa-miR-6769b-3p, hsa-miR-6769b-5p, hsa-miR-6770-5p, hsa-miR-6771-3p,
hsa-miR-6772-3p, hsa-miR-6772-5p, hsa-miR-6774-3p, hsa-miR-6775-5p, hsa-miR-6776-5p, hsa-miR-6777-3p, hsa-miR-6778-3p, hsa-miR-6778-5p, hsa-miR-6779-3p, hsa-miR-6779-5p, hsa-miR-6780a-3p, hsa-miR-6780a-5p, hsa-miR-6780b-3p, hsa-miR-6780b-5p, hsa-miR-6781-3p, hsa-miR-6781-5p, hsa-miR-6782-5p, hsa-miR-6783-3p, hsa-miR-6783-5p, hsa-miR-6784-3p, hsa-miR-6785-5p, hsa-miR-6786-3p, hsa-miR-6787-3p, hsa-miR-6787-5p, hsa-miR-6788-5p,
hsa-miR-6790-3p, hsa-miR-6790-5p, hsa-miR-6791-3p, hsa-miR-6791-5p, hsa-miR-6792-3p, hsa-miR-6792-5p, hsa-miR-6793-3p, hsa-miR-6794-3p, hsa-miR-6794-5p, hsa-miR-6795-3p, hsa-miR-6795-5p, hsa-miR-6796-3p, hsa-miR-6796-5p, hsa-miR-6797-5p, hsa-miR-6798-5p, hsa-miR-6799-5p, hsa-miR-6800-3p, hsa-miR-6800-5p, hsa-miR-6801-5p, hsa-miR-6802-3p, hsa-miR-6802-5p, hsa-miR-6804-3p, hsa-miR-6804-5p, hsa-miR-6805-3p, hsa-miR-6805-5p,
hsa-miR-6806-3p, hsa-miR-6806-5p, hsa-miR-6807-3p, hsa-miR-6807-5p, hsa-miR-6808-5p, hsa-miR-6809-3p, hsa-miR-6810-5p, hsa-miR-6811-3p, hsa-miR-6811-5p, hsa-miR-6812-3p, hsa-miR-6812-5p, hsa-miR-6813-3p, hsa-miR-6813-5p, hsa-miR-6814-5p, hsa-miR-6816-5p, hsa-miR-6817-3p, hsa-miR-6817-5p, hsa-miR-6818-3p, hsa-miR-6818-5p, hsa-miR-6819-3p, hsa-miR-6819-5p, hsa-miR-6821-3p, hsa-miR-6821-5p, hsa-miR-6822-3p, hsa-miR-6823-3p,
hsa-miR-6823-5p, hsa-miR-6824-5p, hsa-miR-6825-3p, hsa-miR-6825-5p, hsa-miR-6826-3p, hsa-miR-6827-3p, hsa-miR-6827-5p, hsa-miR-6828-3p, hsa-miR-6828-5p, hsa-miR-6829-3p, hsa-miR-6829-5p, hsa-miR-6830-5p, hsa-miR-6831-3p, hsa-miR-6831-5p, hsa-miR-6832-3p, hsa-miR-6832-5p, hsa-miR-6833-3p, hsa-miR-6834-3p, hsa-miR-6834-5p, hsa-miR-6835-3p, hsa-miR-6836-3p, hsa-miR-6836-5p, hsa-miR-6837-3p, hsa-miR-6837-5p, hsa-miR-6838-3p,
hsa-miR-6838-5p, hsa-miR-6839-5p, hsa-miR-6840-3p, hsa-miR-6842-5p, hsa-miR-6843-3p, hsa-miR-6845-3p, hsa-miR-6846-5p, hsa-miR-6847-3p, hsa-miR-6847-5p, hsa-miR-6848-3p, hsa-miR-6848-5p, hsa-miR-6849-3p, hsa-miR-6849-5p, hsa-miR-6850-3p, hsa-miR-6850-5p, hsa-miR-6851-5p, hsa-miR-6853-3p, hsa-miR-6854-3p, hsa-miR-6855-3p, hsa-miR-6855-5p, hsa-miR-6856-3p, hsa-miR-6856-5p, hsa-miR-6857-3p, hsa-miR-6857-5p, hsa-miR-6858-3p,
hsa-miR-6858-5p, hsa-miR-6859-5p, hsa-miR-6860, hsa-miR-6861-5p, hsa-miR-6862-3p, hsa-miR-6862-5p, hsa-miR-6864-3p, hsa-miR-6864-5p, hsa-miR-6865-3p, hsa-miR-6867-3p, hsa-miR-6867-5p, hsa-miR-6868-3p, hsa-miR-6869-5p, hsa-miR-6870-5p, hsa-miR-6871-3p, hsa-miR-6871-5p, hsa-miR-6872-3p, hsa-miR-6873-3p, hsa-miR-6873-5p, hsa-miR-6875-5p, hsa-miR-6876-3p, hsa-miR-6876-5p, hsa-miR-6877-3p, hsa-miR-6878-3p, hsa-miR-6878-5p,
hsa-miR-6879-5p, hsa-miR-6880-3p, hsa-miR-6880-5p, hsa-miR-6881-3p, hsa-miR-6881-5p, hsa-miR-6882-3p, hsa-miR-6882-5p, hsa-miR-6883-3p, hsa-miR-6883-5p, hsa-miR-6884-3p, hsa-miR-6884-5p, hsa-miR-6885-3p, hsa-miR-6885-5p, hsa-miR-6886-3p, hsa-miR-6887-3p, hsa-miR-6887-5p, hsa-miR-6888-5p, hsa-miR-6889-3p, hsa-miR-6890-3p, hsa-miR-6890-5p, hsa-miR-6891-3p, hsa-miR-6893-3p, hsa-miR-6893-5p, hsa-miR-6894-5p, hsa-miR-6895-3p,
hsa-miR-6895-5p, hsa-miR-7-1-3p, hsa-miR-7-2-3p, hsa-miR-7-5p, hsa-miR-708-3p, hsa-miR-7106-5p, hsa-miR-7107-5p, hsa-miR-7109-5p, hsa-miR-7110-3p, hsa-miR-7110-5p, hsa-miR-7111-3p, hsa-miR-7111-5p, hsa-miR-7112-3p, hsa-miR-7112-5p, hsa-miR-7113-3p, hsa-miR-7113-5p, hsa-miR-7114-3p, hsa-miR-7114-5p, hsa-miR-7150, hsa-miR-7151-3p, hsa-miR-7152-5p, hsa-miR-7153-5p, hsa-miR-7155-3p, hsa-miR-7155-5p, hsa-miR-7156-3p,
hsa-miR-7156-5p, hsa-miR-7157-3p, hsa-miR-7157-5p, hsa-miR-7158-3p, hsa-miR-7159-3p, hsa-miR-7160-5p, hsa-miR-7162-3p, hsa-miR-7162-5p, hsa-miR-744-3p, hsa-miR-744-5p, hsa-miR-7515, hsa-miR-759, hsa-miR-760, hsa-miR-761, hsa-miR-762, hsa-miR-764, hsa-miR-765, hsa-miR-766-3p, hsa-miR-766-5p, hsa-miR-767-3p, hsa-miR-769-5p, hsa-miR-7703, hsa-miR-7843-3p, hsa-miR-7843-5p, hsa-miR-7847-3p,
hsa-miR-7849-3p, hsa-miR-7850-5p, hsa-miR-7851-3p, hsa-miR-7852-3p, hsa-miR-7853-5p, hsa-miR-7854-3p, hsa-miR-7975, hsa-miR-7977, hsa-miR-7978, hsa-miR-802, hsa-miR-8054, hsa-miR-8055, hsa-miR-8057, hsa-miR-8058, hsa-miR-8059, hsa-miR-8061, hsa-miR-8062, hsa-miR-8063, hsa-miR-8064, hsa-miR-8065, hsa-miR-8066, hsa-miR-8068, hsa-miR-8070, hsa-miR-8072, hsa-miR-8073,
hsa-miR-8077, hsa-miR-8080, hsa-miR-8081, hsa-miR-8082, hsa-miR-8084, hsa-miR-8085, hsa-miR-8485, hsa-miR-873-5p, hsa-miR-874-3p, hsa-miR-874-5p, hsa-miR-876-3p, hsa-miR-876-5p, hsa-miR-877-3p, hsa-miR-885-3p, hsa-miR-887-3p, hsa-miR-887-5p, hsa-miR-888-3p, hsa-miR-888-5p, hsa-miR-891a-3p, hsa-miR-892a, hsa-miR-892c-5p, hsa-miR-9-3p, hsa-miR-9-5p, hsa-miR-920, hsa-miR-921,
hsa-miR-922, hsa-miR-92a-1-5p, hsa-miR-92a-2-5p, hsa-miR-92a-3p, hsa-miR-92b-3p, hsa-miR-92b-5p, hsa-miR-93-3p, hsa-miR-93-5p, hsa-miR-935, hsa-miR-937-5p, hsa-miR-938, hsa-miR-939-3p, hsa-miR-939-5p, hsa-miR-940, hsa-miR-941, hsa-miR-942-3p, hsa-miR-942-5p, hsa-miR-943, hsa-miR-944, hsa-miR-95-5p, hsa-miR-9500, hsa-miR-96-5p, hsa-miR-98-3p, hsa-miR-98-5p, hsa-miR-99b-3p
